GO term: regulation of extrathymic T cell differentiation
Species: Homo sapiens
Database: Gene Ontology annotations
Description: Any process that modulates the frequency, rate or extent of extrathymic T cell differentiation.
Identifier: GO:0033082
Parent terms: is a regulation of T cell differentiation
Regulates: regulates extrathymic T cell differentiation
Aspect: biological process
Evidence codes: IEA electronic annotation; ISS sequence or structural similarity

Genes annotated directly (2):
- ZNF683 (zinc finger protein 683): involved in, ISS
- PRDM1 (PR/SET domain 1): involved in, ISS; IEA
